Organism: Caenorhabditis elegans
Source: TFLink, small- and large-scale evidence

Targets (76):
- mog-4 (putative pre-mRNA-splicing factor ATP-dependent RNA helicase mog-4)
- bet-2 (Bromo domain-containing protein)
- dpm-3 (putative dolichol-phosphate mannosyltransferase subunit 3)
- rps-15 (Small ribosomal subunit protein uS19)
- nspc-17 (Nematode Specific Peptide family, group C)
- cox-6B (Cytochrome oxidase c subunit VIb)
- pqn-27 (MIF4G domain-containing protein;Prion-like-(Q/N-rich)-domain-bearing protein)
- set-21 (SET domain-containing protein)
- nmad-1 (DNA N6-methyl adenine demethylase)
- eef-1G (putative elongation factor 1-gamma)
- icd-2 (Nascent polypeptide-associated complex subunit alpha)
- rpl-7A (Large ribosomal subunit protein eL8)
- rnp-6 (Poly(U)-binding-splicing factor rnp-6)
- tasp-1 (TASPase homolog)
- ntl-11 (CCR4-NOT transcription complex subunit 11;uncharacterized protein)
- hsp-60 (Chaperonin homolog Hsp-60, mitochondrial;Heat shock protein 60)
- rps-19 (Small ribosomal subunit protein eS19)
- rsr-1 (PWI domain-containing protein)
- rnf-121 (E3 ubiquitin ligase rnf-121)
- cct-8 (CCT-theta;T-complex protein 1 subunit theta)
- rps-23 (Small ribosomal subunit protein uS12)
- spe-39 (Spermatogenesis-defective protein 39)
- haf-6 (ABC transporter ATP-binding protein;Mitochondrial potassium channel ATP-binding subunit)
- vps-60 (Charged multivesicular body protein 5)
- idhg-1 (Isocitrate dehydrogenase)
- rpl-15 (Large ribosomal subunit protein eL15)
- ints-4 (Integrator complex subunit 4/Protein SIEL C-terminal Ig-like domain-containing protein)
- ubc-6 (UBC core domain-containing protein)
- mig-22 (Chondroitin sulfate synthase mig-22)
- cyc-2.1 (Cytochrome c 2.1)
- phm-2 (Pharyngeal muscle protein 2)
- ins-39 (INSulin related)
- plrg-1 (Pleiotropic regulator 1)
- sop-3 (Mediator complex subunit 1;Mediator of RNA polymerase II transcription subunit 1.1)
- mtss-1 (Single-stranded DNA-binding protein, mitochondrial)
- rps-28 (Small ribosomal subunit protein eS28)
- wip-1 (WH2 domain-containing protein)
- swsn-3 (HMG box domain-containing protein)
- rde-10 (RNA interference defective protein 10)
- rpl-3 (Large ribosomal subunit protein uL3)
- sec-61.G (Protein transport protein Sec61 subunit gamma)
- aka-1 (FYVE-type domain-containing protein)
- fbxb-58 (F-box associated domain-containing protein)
- usp-39 (Ubiquitin carboxyl-terminal hydrolase 39)
- sri-5 (Serpentine Receptor, class H;Serpentine Receptor, class T)
- rps-27A (Ubiquitin-like protein 1)
- cyp-33C1 (CYtochrome P450 family)
- hsr-9 (Protein hsr-9)
- ears-2 (Nondiscriminating glutamyl-tRNA synthetase EARS2, mitochondrial)
- kin-14 (Tyrosine-protein kinase)
- ssb-1 (Lupus La protein)
- rpl-18A (Large ribosomal subunit protein eL20)
- larp-1 (La-related protein 1)
- ctf-4 (WDHD1/CFT4 second beta-propeller domain-containing protein)
- dld-1 (Dihydrolipoyl dehydrogenase, mitochondrial)
- hach-1 (3-hydroxyisobutyryl-CoA hydrolase, mitochondrial)
- sre-1 (Serpentine receptor class epsilon-1)
- hsp-1 (Heat shock protein hsp-1)
- hyls-1 (Centriolar and ciliogenesis-associated protein hyls-1;Hydrolethalus syndrome protein 1 homolog)
- eef-1A.1 (Elongation factor 1-alpha)
- ska-3 (Spindle and Kinetochore-Associated protein homolog)
- rps-12 (Small ribosomal subunit protein eS12)
- rpl-12 (Large ribosomal subunit protein uL11)
- rfc-4 (Replication factor C subunit 4)
- knl-3 (Kinetochore NuLl)
- egg-5 (Inactive protein-tyrosine phosphatase egg-5)
- mlcd-1 (Malonyl-CoA decarboxylase, mitochondrial)
- rpl-35 (Large ribosomal subunit protein uL29)
- spn-4 (RRM domain-containing protein)
- cdc-48.1 (Transitional endoplasmic reticulum ATPase homolog 1)
- smg-2 (Regulator of nonsense transcripts 1)
- egl-30 (Guanine nucleotide-binding protein subunit alpha)
- hpo-9 (BTB/POZ domain-containing protein 9)
- spe-48 (UBA domain-containing protein)
- ubr-4 (UBR-type domain-containing protein)
- lin-54 (CRC domain-containing protein;Protein lin-54)

Transcription factor: nhr-67 (Nuclear hormone receptor family member nhr-67)
